Gene set: Vascular Diseases
Species: Homo sapiens
Database: Harmonizome dataset HuGE Navigator Gene-Phenotype Associations
Set type: phenotype
Association: gene-phenotype associations by automated GWAS curation
Measurement: genetic association by text-mining

Genes (117):
- ITGA3 (integrin subunit alpha 3)
- FGG (fibrinogen gamma chain)
- FBLN5 (fibulin 5)
- CYP2C19 (cytochrome P450 family 2 subfamily C member 19)
- GP6 (glycoprotein VI platelet)
- SERPINE1 (serpin family E member 1)
- CDKN2B (cyclin dependent kinase inhibitor 2B)
- CYP3A4 (cytochrome P450 family 3 subfamily A member 4)
- NGFR (nerve growth factor receptor)
- MBL2 (mannose binding lectin 2)
- IL6 (interleukin 6)
- P2RY12 (purinergic receptor P2Y12)
- LIPC (lipase C, hepatic type)
- F2 (coagulation factor II, thrombin)
- VHL (von Hippel-Lindau tumor suppressor)
- F3 (coagulation factor III, tissue factor)
- ADD1 (adducin 1)
- FGA (fibrinogen alpha chain)
- TLR9 (toll like receptor 9)
- TFPI (tissue factor pathway inhibitor)
- KDR (kinase insert domain receptor)
- TP53 (tumor protein p53)
- IL1B (interleukin 1 beta)
- PCSK9 (proprotein convertase subtilisin/kexin type 9)
- SERPING1 (serpin family G member 1)
- CDKN2A (cyclin dependent kinase inhibitor 2A)
- ABCA4 (ATP binding cassette subfamily A member 4)
- SOD1 (superoxide dismutase 1)
- TLR6 (toll like receptor 6)
- MEFV (MEFV innate immunity regulator, pyrin)
- ACE (angiotensin I converting enzyme)
- FGB (fibrinogen beta chain)
- CXCL8 (C-X-C motif chemokine ligand 8)
- VDR (vitamin D receptor)
- LDLR (low density lipoprotein receptor)
- TLR10 (toll like receptor 10)
- F13B (coagulation factor XIII B chain)
- APOE (apolipoprotein E)
- CREBBP (CREB binding lysine acetyltransferase)
- HLA-DRB1 (major histocompatibility complex, class II, DR beta 1)
- HFE (homeostatic iron regulator)
- APOB (apolipoprotein B)
- GSTM1 (glutathione S-transferase mu 1)
- CETP (cholesteryl ester transfer protein)
- CRP (C-reactive protein)
- LPL (lipoprotein lipase)
- GNB3 (G protein subunit beta 3)
- MMP3 (matrix metallopeptidase 3)
- TLR2 (toll like receptor 2)
- IL2 (interleukin 2)
- ABCB1 (ATP binding cassette subfamily B member 1)
- AGT (angiotensinogen)
- APOC3 (apolipoprotein C3)
- SERPINF1 (serpin family F member 1)
- CX3CR1 (C-X3-C motif chemokine receptor 1)
- VKORC1 (vitamin K epoxide reductase complex subunit 1)
- CFI (complement factor I)
- F5 (coagulation factor V)
- FOXC2 (forkhead box C2)
- GJA4 (gap junction protein alpha 4)
- NOS3 (nitric oxide synthase 3)
- ERCC6 (ERCC excision repair 6, chromatin remodeling factor)
- TLR5 (toll like receptor 5)
- C3 (complement C3)
- VEGFA (vascular endothelial growth factor A)
- PTGS1 (prostaglandin-endoperoxide synthase 1)
- ESR1 (estrogen receptor 1)
- GCH1 (GTP cyclohydrolase 1)
- APOA1 (apolipoprotein A1)
- ITGB3 (integrin subunit beta 3)
- SLC2A1 (solute carrier family 2 member 1)
- C2 (complement C2)
- IL1A (interleukin 1 alpha)
- TAF1 (TATA-box binding protein associated factor 1)
- DEPP1 (DEPP autophagy regulator 1)
- CBS (cystathionine beta-synthase)
- APOA4 (apolipoprotein A4)
- VTN (vitronectin)
- PON1 (paraoxonase 1)
- TLR1 (toll like receptor 1)
- TLR3 (toll like receptor 3)
- PLAT (plasminogen activator, tissue type)
- EDN1 (endothelin 1)
- F13A1 (coagulation factor XIII A chain)
- HMCN1 (hemicentin 1)
- ITGA2B (integrin subunit alpha 2b)
- IL10 (interleukin 10)
- P2RY1 (purinergic receptor P2Y1)
- PROC (protein C, inactivator of coagulation factors Va and VIIIa)
- CFB (complement factor B)
- GLO1 (glyoxalase I)
- APOA5 (apolipoprotein A5)
- PLAUR (plasminogen activator, urokinase receptor)
- TNF (tumor necrosis factor)
- CFH (complement factor H)
- MTRR (5-methyltetrahydrofolate-homocysteine methyltransferase reductase)
- IFNG (interferon gamma)
- FBN1 (fibrillin 1)
- EPO (erythropoietin)
- MTHFR (methylenetetrahydrofolate reductase)
- ADIPOQ (adiponectin, C1Q and collagen domain containing)
- GSTT1 (glutathione S-transferase theta 1)
- AGTR1 (angiotensin II receptor type 1)
- C5 (complement C5)
- C7 (complement C7)
- TLR4 (toll like receptor 4)
- CMA1 (chymase 1)
- ABCC6 (ATP binding cassette subfamily C member 6)
- ARMS2 (age-related maculopathy susceptibility 2)
- VLDLR (very low density lipoprotein receptor)
- JAK2 (Janus kinase 2)
- ITGA2 (integrin subunit alpha 2)
- VWF (von Willebrand factor)
- MTR (5-methyltetrahydrofolate-homocysteine methyltransferase)
- GP1BA (glycoprotein Ib platelet subunit alpha)
- AHSG (alpha 2-HS glycoprotein)
- TCN1 (transcobalamin 1)
